GO term: positive regulation of DNA-templated transcription
Species: Drosophila melanogaster
Database: Gene Ontology annotations
Description: Any process that activates or increases the frequency, rate or extent of cellular DNA-templated transcription.
Identifier: GO:0045893
Synonyms: positive regulation of cellular transcription, DNA-dependent; positive regulation of transcription, DNA-dependent; positive regulation of transcription, DNA-templated; up regulation of transcription, DNA-dependent; up-regulation of transcription, DNA-dependent; upregulation of transcription, DNA-dependent
Parent terms: is a regulation of DNA-templated transcription; is a positive regulation of RNA biosynthetic process
Regulates: positively regulates DNA-templated transcription
Child terms with annotated genes: positive regulation of DNA-templated transcription, elongation (22); positive regulation of transcription by RNA polymerase I (9); positive regulation of transcription by RNA polymerase II (414); positive regulation of transcription by RNA polymerase III (5); positive regulation of termination of DNA-templated transcription (3); positive regulation of transcription by transcription factor localization (2); positive regulation of piRNA transcription (8); positive regulation of DNA-templated transcription initiation (11)
Aspect: biological process
Further genes annotated only to more specific terms: 336
Evidence codes: IBA biological aspect of ancestor; IDA direct assay; IEA electronic annotation; IGI genetic interaction; IMP mutant phenotype; IPI physical interaction; ISS sequence or structural similarity; NAS non-traceable author statement; TAS traceable author statement

Genes annotated directly (166):
- abd-A: involved in, IDA PMID:7846045
- achi: involved in, IDA PMID:14645536; IMP PMID:18721782
- Act87E: involved in, NAS PMID:32432549
- Ada1-1: involved in, NAS PMID:33004486
- Ada1-2: involved in, NAS PMID:33004486
- Ada2b: involved in, NAS PMID:33004486
- Ada3: involved in, NAS PMID:33004486
- ara: involved in, NAS PMID:12119094
- arm: involved in, IMP PMID:19176582
- Asx: involved in, NAS PMID:9477319
- atms: involved in, IMP PMID:16354696
- Atxn7: involved in, NAS PMID:33004486
- Bap111: involved in, IDA PMID:10809665
- Bap170: involved in, IDA PMID:10809665
- Bap55 (Brahma associated protein 55kD): involved in, IDA PMID:10809665; NAS PMID:32432549
- Bap60: involved in, IDA PMID:10809665
- Bfc: involved in, IDA PMID:34860835
- Brd8 (Bromodomain containing 8): involved in, NAS PMID:32432549
- Bre1: involved in, IMP (has input cact) PMID:36516751
- brm: involved in, IDA PMID:12356740; ISS PMID:7579694
- Bx: involved in, IMP PMID:18689881
- C15: involved in, IMP PMID:15733670
- cad: involved in, IMP PMID:9609826
- Caf1-55: involved in, IDA PMID:11279013
- CG5641: involved in, ISS; IBA
- Charon: involved in, IMP PMID:27527593
- Chi: involved in, IMP PMID:15733670
- chm: involved in, IDA PMID:26555228
- Clk: involved in, NAS PMID:12015613; TAS PMID:12154068; IGI with per PMID:9616122; IGI with tim PMID:9616122; 2 more
- CrebA: involved in, IMP PMID:21041443
- crm: involved in, IDA PMID:21336627
- Crtc: involved in, IMP PMID:18460334
- cyc (cycle): involved in, TAS PMID:12154068
- D (Dichaete): involved in, IDA PMID:9622621
- da: involved in, IDA PMID:1915272
- Daxx: involved in, IMP PMID:17933869
- Deaf1: involved in, IDA PMID:8617243
- dgrn: involved in, IDA PMID:21343912
- disco: involved in, IMP PMID:19756755
- Dll: involved in, IMP PMID:19756755
- DMAP1: involved in, NAS PMID:32432549
- dmpd: involved in, IDA PMID:24336107; IMP PMID:24336107; IBA
- Dref: involved in, IMP PMID:18511465
- dsx: involved in, NAS PMID:12508274
- E(bx): involved in, IDA PMID:11279013
- E(Pc): involved in, NAS PMID:32432549
- e(y)2: involved in, IMP PMID:11438676; NAS PMID:33004486; IEA
- e(y)3 (enhancer of yellow 3): involved in, IMP PMID:15616585
- Eaf: involved in, IMP PMID:18562276
- Eaf6: involved in, NAS PMID:32432549
- EcR (Ecdysone receptor): involved in, IMP PMID:19389369
- esg: involved in, IMP PMID:9012491
- exd: involved in, IDA PMID:7846045
- ey: involved in, IDA PMID:18852455
- fry: involved in, IMP PMID:15479641
- Gas41: involved in, NAS PMID:32432549
- gce: involved in, IDA PMID:30455350
- gcm: involved in, IDA PMID:23276603
- Gcn5: involved in, NAS PMID:33004486
- Hcf: involved in, IDA PMID:20937797
- HDAC4: involved in, IMP (has input foxo) PMID:21565616
- hep: involved in, IMP PMID:19540338
- Hsf: involved in, IMP PMID:19129218
- Ing3: involved in, NAS PMID:32432549
- Iswi: involved in, IDA PMID:11279013; TAS PMID:12502740
- ix: involved in, NAS PMID:11090137
- Jarid2: involved in, IMP PMID:22354997
- Kdm5: involved in, IMP PMID:17311883
- l(1)sc: involved in, IDA PMID:1915272
- Lim1: involved in, IMP PMID:15733670
- lola: involved in, ISS PMID:8050351
- lolal: involved in, IGI with Trl PMID:12556479
- mam: involved in, NAS PMID:21737682
- MED1: involved in, NAS PMID:11090137
- MED10: involved in, NAS PMID:11090137
- MED11: involved in, NAS PMID:11090137
- MED14: involved in, NAS PMID:11090137
- MED15: involved in, NAS PMID:11090137
- MED16: involved in, NAS PMID:11090137
- MED17: involved in, NAS PMID:11090137
- MED18 (Mediator complex subunit 18): involved in, NAS PMID:11090137
- MED19: involved in, NAS PMID:11090137
- MED20: involved in, NAS PMID:11090137
- MED21: involved in, NAS PMID:11090137
- MED22: involved in, NAS PMID:11090137
- MED23: involved in, NAS PMID:11090137
- MED24: involved in, NAS PMID:11090137
- MED25: involved in, NAS PMID:11090137
- MED26: involved in, NAS PMID:11090137
- MED27: involved in, NAS PMID:11090137
- MED28: involved in, NAS PMID:11090137
- MED30: involved in, NAS PMID:11090137; IBA
- MED31: involved in, NAS PMID:11090137
- MED4: involved in, NAS PMID:11090137
- MED6: involved in, NAS PMID:11090137
- MED7: involved in, NAS PMID:11090137
- MED8 (Mediator complex subunit 8): involved in, NAS PMID:11090137
- MED9: involved in, NAS PMID:11090137
- mirr: involved in, ISS PMID:9136934
- Mitf (mitf): involved in, IMP PMID:26092939; IMP PMID:26761346
- mof: involved in, IMP PMID:21062452
- mor: involved in, IDA PMID:10809665; IBA; ISS PMID:9891050
- MRG15: involved in, NAS PMID:32432549
- MrgBP: involved in, NAS PMID:32432549
- N: involved in, NAS PMID:21737682; IMP PMID:26887408
- NC2alpha: involved in, IDA PMID:11062130
- NC2beta: involved in, IDA PMID:11062130
- Nf-YA: involved in, IMP PMID:23470843
- Nf-YB: involved in, IMP PMID:23470843
- Nipped-A: involved in, NAS PMID:32432549; NAS PMID:33004486
- Nipped-B: involved in, IMP PMID:15060134
- not: involved in, IMP PMID:18206972; NAS PMID:33004486
- nsl1: involved in, IMP PMID:22039099
- Nurf-38: involved in, IDA PMID:11279013
- odd: involved in, IDA PMID:9806933
- osa: involved in, IDA PMID:10809665; IPI with ham PMID:24630726; IBA
- ovo: involved in, IMP PMID:10648246
- p53 (p53): involved in, IDA PMID:10778860; IMP PMID:17933869; IMP PMID:24265704
- pan: involved in, IMP PMID:19176582; IMP PMID:9118222
- Pdp1: involved in, IDA PMID:9409684
- pnt: involved in, IMP PMID:8033205
- pont (pontin): involved in, NAS PMID:32432549; IEA
- Pph13: involved in, IDA PMID:20667913
- Rbfox1: involved in, IMP PMID:20226779; IMP (has input E(spl)m8-HLH) PMID:28174239
- rept (reptin): involved in, NAS PMID:32432549; IEA
- REPTOR: involved in, IMP PMID:25920570
- REPTOR-BP: involved in, IMP PMID:25920570
- retn: involved in, IMP PMID:12620977
- Rtf1: involved in, IMP PMID:16354696
- run: involved in, IMP PMID:20462957; IDA PMID:7768186
- Saf6: involved in, NAS PMID:33004486
- scf: involved in, IMP PMID:18076572
- Sf3b3: involved in, NAS PMID:33004486
- Sf3b5 (Splicing factor 3b subunit 5): involved in, NAS PMID:33004486
- Sgf11: involved in, IMP PMID:18206972; NAS PMID:33004486; IEA
- Sgf29: involved in, NAS PMID:33004486
- Sin3A: involved in, IMP (has input N) PMID:30316814
- sna: involved in, IDA PMID:24402316; IMP PMID:24402316
- Snr1: involved in, IDA PMID:10809665; ISS PMID:7579694
- sob: involved in, ISS PMID:8878683
- Spt20: involved in, NAS PMID:33004486
- Spt3 (Spt3): involved in, NAS PMID:33004486
- Spt7: involved in, NAS PMID:33004486
- srp: involved in, IDA PMID:8187633
- ssp: involved in, IMP PMID:20430750; IBA
- stil: involved in, IDA (has input ovo) PMID:10101125
- Su(H): involved in, NAS PMID:21737682
- Su(Tpl): involved in, IMP PMID:18562276
- Su(var)205: involved in, TAS PMID:12771122
- Taf10b: involved in, NAS PMID:33004486
- Taf12: involved in, NAS PMID:33004486
- Taf9: involved in, NAS PMID:33004486
- Tip60: involved in, NAS PMID:32432549
- Trl: involved in, IMP PMID:10347208; IMP PMID:19129218; IDA PMID:7504178; IDA PMID:9241251
- trr: involved in, IGI with EcR PMID:14603321
- trx: involved in, IMP PMID:28245922; IBA
- Ubc6: involved in, IMP (has input cact) PMID:36516751
- Ubx (Ultrabithorax): involved in, IMP PMID:11851425; IMP PMID:2567632; IMP PMID:7846045
- usp: involved in, IMP PMID:19389369
- Utx (Utx histone demethylase): involved in, IMP PMID:24265704; IMP PMID:24336022
- vis: involved in, IDA PMID:14645536
- Wbp2: involved in, IBA; IEA
- wda: involved in, NAS PMID:33004486
- YL-1: involved in, NAS PMID:32432549
- z: involved in, IDA PMID:10809665
- zld (zelda): involved in, IDA PMID:18931655; IDA PMID:29261646

Genes annotated directly: involved in, IEA (28):
mTor, Ada2a, Taf6, CG17359, CG17202, MTA1-like, Bro, mid, org-1, Nnp-1, Doc1, NfI, RYBP, CG4546, byn, CG6013, e(y)2b, Doc2, CG12099, H15, Doc3, Lpin, mu2, mia, Bgb,
tara, bi, tna

Genes annotated directly: involved in, ISS (8):
CG2113 sug CG10555 L CG1602 drm CG8944 bowl

Genes annotated directly: involved in, IBA (18):
- CG18004 (uncharacterized protein)
- CG3328 (uncharacterized protein)
- CG3347 (uncharacterized protein)
- CG10151 (uncharacterized protein)
- CG14005 (uncharacterized protein)
- mnb (minibrain)
- TP53INP (Tumor protein p53 inducible nuclear protein)
- CG6511 (uncharacterized protein)
- CG14252 (uncharacterized protein)
- Cfp1 (CXXC finger protein 1)
- CG7239 (uncharacterized protein)
- vers (versatile)
- Bicra (BRD4 interacting chromatin remodeling complex associated protein)
- CG18766 (uncharacterized protein)
- CG7379 (uncharacterized protein)
- CG11560 (uncharacterized protein)
- CG17440 (uncharacterized protein)
- CG9776 (uncharacterized protein)

Complexes and other annotated entities (4):
- SAGA complex: involved in, NAS PMID:33004486
- Core mediator complex: involved in, NAS PMID:11090137
- CSL-Notch-Mastermind transcriptional activation complex: involved in, NAS PMID:21737682
- NuA4 histone acetyltransferase complex: involved in, NAS PMID:32432549
